Gene group: 7BS N1-adenosine RNA methyltransferases
Species: Homo sapiens
Database: HGNC gene groups
Description: References: PMID:39351878.
Identifier: HGNC group 3362
Parent terms: subgroup of 7BS DNA/RNA methyltransferases

Members (3):
- RRP8 (ribosomal RNA processing 8)
- TRMT61A (tRNA methyltransferase 61A)
- TRMT61B (tRNA methyltransferase 61B)
